# ME3 (malic enzyme 3) (part 3 of 7)

Organism: Homo sapiens
Source: GTRD 20.06
Method: at least one ChIP-seq meta-cluster of the factor in the promoter, -1000 to +100 bp from the transcription start site

Bound genes, continued:
TTC12, ENSG00000234233, B9D1, ARMH3, ENSG00000214269, AL355303.1, PCBP2-OT1, ZKSCAN5, SETD1B, TIMM17A, RBM10, ZNF528-AS1, RAB1B, ZNF555, LOC441887, DUSP19, ENSG00000276678, WDR35, PDIK1L, AC020922.4, EPB41L1, PIGB, ENSG00000280904, SSTR5, CDK5,
ENSG00000225905, CELF4, RGMA, BORCS5, PSAT1, RBMS1, FKBP1A, PLEKHD1, RNF13, CLK3, TMEM212, AL136309.4, hsa-mir-423, PPARGC1A, UBE2F-SCLY, RPS6KA1, EXOC2, UPF1, ITGB2, THAP3, AL390294.1, DYRK1B, C22orf23, HSD17B6, LINC03064,
KCNMB4, SMPDL3B, WNT10A, ZNF75A, MRPL13, PET100, EFNB1, AL359710.1, IGLV3-21, NDUFB4, BMF, ENSG00000256377, TRAIP, RPN2, AC027307.1, ENSG00000281348, DAB1, ARHGAP42-AS1, RB1CC1, DENND2C, MAP3K2-DT, ZMYND8, JUND, FZD8, OPTN,
CAB39, DNHD1, ENSG00000279579, RGS20, DRC10, IFT57, CCDC43, LASP1, OSBPL11, C9orf40, PRDM10-DT, AL133304.2, NIFK, AHDC1, RNU7-70P, KLHL35, RBM33, RBM3, E2F4, MSI2, UNG, LINC01149, AP000879.2, AC138393.3, P3H3,
AL162274.1, SKA1, ENSG00000272865, AC020934.2, TIPE1, ENSG00000258590, LYPLA2, EDC4, NEK9, PPA2, ENSG00000275980, DOCK11, AC134682.1, HEXA-AS1, CRELD2, SASH1, VAMP3, L1CAM, EMG1-1, FAM86EP, SLC9A8, ZNF75D, PIK3CB, TLN1, THBS3,
ENSG00000100101, HMGN1, AL732292.2, IFT88, ENSG00000273297, SSBP3, ZNF76, ATPAF2, SLFN11, MAP3K14, ASH1L, ZBTB22, MRAP2, ENSG00000250519, CTSV, SKIDA1, CNOT4, ENSG00000249240, LOC101926907, AC015819.2, EXT2, ZNF540, DDX17, AJ003147.1, PIK3C3,
JPH1, CSMD1, C1orf159, IL34, DCAF16, PIKFYVE, NUDT7, LARGE1-AS1, ZDHHC20, NME1, C11orf52, PCDHB18P, DNAJC17, CCSAP, PTPMT1, PLEC, ENSG00000182912, PSMD14-DT, ZBTB44-DT, G6PD, MIR7111, SQLE-DT, RNF182, H2BC14, ENSG00000255530,
METTL23, ENSG00000176124, LGI4, ZRANB2, ENSG00000243479, Z93241.1, ENSG00000246334, IRS4, ENSG00000265818, UBE2Q1, ZNF316, EIF2AK3-DT, SALL3, AC012485.1, ENSG00000254607, STRN3, PYGO2, KCNS2, CCT7, MRPS7, ZNF532, C7orf57, SNORA57, PRDX6, UBP1,
ENSG00000231920, RECK, TUBGCP3, BNIP3, MTND1P5, ZDHHC18, SPIN3, DHODH, SCMH1, EIF3L, GON7, TMC7, NPPC, NOB1, TENM2, DST, EBF1, ARL2BP, TCTA, NAP1L4, MIR6737, ENSG00000230157, ACTG1P25, BOC, AC091564.2,
PKN2-AS1, ENSG00000272508, AC096745.2, MED31, MAP3K2, ENSG00000241990, VPS11, AL512506.1, TEX14, WHR1, BHMT2, SEPTIN5, RNPS1, ZNF32, MREG, IPPK, MYCN, NECAP2, SRF, DHCR7, LINC02028, NAA10, LINC00343, SNW1, ENSG00000230091,
GCDH, AC009118.2, ZNF414, BBS12, EGR4, RNU7-1, INCENP, LCDR, ITGA9-AS1, TTLL5, OTX1, PLBD2, ZNF37BP, LRBA-AS1, ZNF620, SMARCAL1, ZNF749, PTPRG-AS1, CLCN4, ENSG00000254333, PRRT2, TSPAN9, ABT1, PHF8, MAGED1,
ASGR1, RNF213-AS1, DNAJC4, MIR4470, CARD10, SEC14L5, LINC02615, ACVR2B, AADAT, PRKAB1, CCDC28A, CAMK4, CDKN2D, NDRG1, VDAC1, RNF14, KDM4A, AK1, ZNF629, RBMXL1, PLPP5, RN7SL577P, VCPIP1, MPP1, PRDM16,
SLC39A4, GEMIN5, TENT2, ENSG00000215154, STRN4, NFIX, LYNX1, RIPOR2, SLC35E2B, WFDC6, ENSG00000144455, LOC124902769, LINC01756, HEPN1, CRYL1, PITX1, AL138762.1, AC242426.3, CCDC18, CLEC2L, TLE2, RUSF1, UBE2L3, AC044849.1, YIPF6,
ACOT11, TECPR2, ETS2, ZNF74, ABCE1, SRSF5, CHAF1B, ENSG00000226803, NOVA1, SHMT1, CDH13-AS2, ENSG00000278922, ENSG00000271192, CNGA4, NHSL1, PRXL2A, RNF169, ZBED8L, ETFRF1, COQ5, PRSS27, DNAAF4, SH3BGRL2, AC006157.1, AC112495.1,
CHST2, ENSG00000267952, ACER2, LINC02408, USP15, SLC25A23, IMP3, GHR, RPL10P15, ZNF302, SPSB4, ENSG00000261130, VWA5A, AC009686.1, EPN2, ENSG00000280671, ZNF653, LIMA1, SNORA73B, FZD4, VANGL2, CHD8, PPP1R12B, CD47, DQX1,
HMX3, ITPR2, MRPL55, MGST3, TMEM65, RHOBTB3, GFY, ZNF267, CAMK2G, LINC02210-CRHR1, BIRC6, SFRP1, AC139493.2, DENND6A, TMEM74, MARCHF6, VPS52, INSM2, PAXIP1-DT, ZNF169, ARFGAP2, C12orf57, AIFM1, PKN1, CTSH,
LOC124900562, ENSG00000233797, PTTG1, ENSG00000274922, IFRD2, ETNPPL, AC118754.2, ERCC6L, STAP1, ENTPD1-AS1, SANBR, ENSG00000251495, C2orf72, MEIS1, SLC10A3, HOOK3, AC005759.1, QTRT2, LOC115308161, TPRN, IPO4, BPNT2, NRDE2, PHF7, CMC1,
ERI3, SIAE, ENSG00000257489, AC015802.3, LAMB1, GPC1-AS1, GLIDR, MRPL4, ENSG00000228015, AP3B2, WASHC2C, UQCC5, PLCL1, PAPLN, METTL16, SNX3, CDH6, PHYKPL, M6PR, ENSG00000255864, MACF1, TMEM150A, ENSG00000250979, NAXE, ITGAV,
ZNF565, RTN1, REELD1, SRGAP2B, AC004801.6, ZFP28, LBX1-AS1, PVALB, CD151, ACSM3, FASTKD5, NUP85, SEPTIN10, ACADM, DGKQ, ENSG00000228293, TLE6, ODF2, TNFRSF10D, ZSWIM6, U47924.1, ENSG00000230216, SDHAF2, ENSG00000228201, BTNL12P,
PPP2CB, ENSG00000255254, NFKBIZ, TENT5A, CARMIL2, AC021016.3, HSPA5-DT, ZNF850, PSD3, PARP10, TRIM47, SEL1L2, LINC02288, ENSG00000260992, MRPS35, MINDY3, SNORA48, ADAM33, SUFU, PLK2, COL1A1, IQGAP1, PKP3, FAM174B, SWT1,
GAB2, ARRDC1, MYSM1, SUPT16H, CLN3, MIR376A1, ATE1, NXNL2, ATP6V0E1, ENSG00000273269, LOC124905134, RAMAC, AC055811.1, TK1, PDCD5, NSMCE1, RNF125, STX6, PFKM, RAD21L1, SCTR-AS1, MIA2, RHOC, PAWR, ENSG00000235159,
DRAP1, RTL8C, ZFP36L2, CROCCP2, AC016773.1, OTUD7A, ENSG00000255992, NBR2, ENSG00000274269, CHID1, PDSS1, NDUFC2-KCTD14, PDE4DIP, LINC02965, AC021534.1, CDK6-AS1, H4C16, ENSG00000280032, LINC02901, ATP6AP1, IPO11, AL356289.1, MIR4513, ENSG00000244480, LINC01134,
WDR82, WDR37, EMC7, ENSG00000254635, CCT5, DYNLRB1, SOD3, KCNH2, AQP11, TRIB1, ENSG00000270619, NMT2, SMIM19, SNIP1, ZNF212, SPATA13, ENSG00000270330, FOXRED1, C1orf174, PPP2R5E, ACO2, VPS13D, CATSPER2P1, SIPA1L3, ANXA6,
SMC5, CD99P1, ARVCF, SARS1, IGHV3-48, DUSP1, H3C12, PIGV, RSF1, IP6K2, CNIH3, CEP170, RAD51-AS1, UPK3A, CA11, ENSG00000276116, BARHL1, PAQR9-AS1, XBP1, ENSG00000280265, RNF24, UQCRFS1-DT, PKM, SLC25A22, SEC13,
ARHGAP21, ENSG00000245904, ENSG00000234690, MYDGF, IMPACT, HS3ST3B1, SLC25A19, ATP10A, NOC3L, PIK3R3, ARL2-SNX15, LINC00886, SNF8, GABARAPL1, UBAC1, SAAL1, AGAP2-AS1, GGACT, ADGRB2, CBR4, MAPK8IP3, GORASP1, ACTR3, TMEM140, ETF1,
AC068724.1, ENSG00000249956, ENSG00000256861, SNHG33, SEC11A, DHRS4L2, FAM86GP, PDIA5, HNRNPL, DNAJB11, CTB-1I21.1, RNU6-722P, CPS1, NDST2, TTK, LOC388282, AP001172.1, TRAPPC11, AC026691.1, RCCD1, DUT, ENSG00000258999, TUBB8, ADAT3, CS,
COX7A2L, POP4, TRPM3, AC079834.2, ENSG00000124593, ENSG00000258072, ENSG00000267475, TRMT6, TMUB2, TUBGCP4, LCP2, ASB1, MN1, PEPD, C2orf92, SFT2D3, NRP1, NDUFAF8, ZNF483, ENSG00000244619, PCOLCE-AS1, SPIN1, TRAM1L1, ZNF610, THUMPD2,
IYD, DUSP28, ENSG00000259784, ING3, IFIT1, ZFAS1, AC016229.2, PEBP1, EDRF1-DT, AC005332.1, GNPAT, KRT18P46, MRPL15, VWA1, TTLL3, GABRB1, AC008764.2, GREM2, ENSG00000261002, SH3RF2, ZNF675, ABHD3, LNP1, LINC01970, ENSG00000256407,
IMPDH1, HMGB1P7, ENSG00000266904, OSGEPL1-AS1, FANCA, SNORD50B, RNU6-1181P, AL583839.1, LOC101927608, ENSG00000230866, SIRT7, SPAG7, PPIEL, ZBTB6, ACTMAP, TFAP2A, ENSG00000235945, ZNF747-DT, TAS1R1, AC018653.3, NECAB2, ENSG00000230061, TAFA2, NUP205, SMOC1,
PRKACB, AL392046.1, ENPP1, FKBP15, AP2M1, ENSG00000272205, CSNK1G3, NADK, DPM2, XKR6, CACNA2D1, UTP20, ENSG00000253633, METTL25B, ENSG00000248978, RNF2, HLCS, TMEM121, ENSG00000279048, PIP5KL1, UQCRQ, PCDHGC3, RANBP3L, BBS9, CIAO2A,
URB1, DRC3, RANBP9, ENSG00000237980, LDAH, ENSG00000265342, HERC5, TTLL7, KBTBD4, DUSP3, FBN3, LIN7C, HK1, ITIH4, SETDB2, SRP19, WWOX, AL133396.2, MLLT10, AL121944.1, C6orf132, CDC20, PTPN23, NECTIN2, ENSG00000253477,
INPP5K, LRPPRC, WNK3, SLC37A3, GTF2IP12, ENSG00000248275, ERI1, ST3GAL4, KLHL7, FAM135A-AS1, TMSB4X, GTF2H3, RAB2A, ENSG00000275254, MELK, MIR4677, CCDC77, CHEK2, MRTFA, TATDN3, HECTD1, UBR5, PHKA2, SYNCRIPP1, OSBP2,
GRHL1, UBQLN1, USP38-DT, FRG1HP, SCARF2, ZNF568, ANOS1, NOL7, LIFR, ZNF295-AS1, LOC100507053, MKI67, VAPA, RNF214, SEPTIN1, UPP1, TPBGL, GPS1, NDUFA11, CENPU, MPZL1, ANG, TLCD1, ENSG00000253605, MAK,
NARF, UROS, TOP2B, MDGA2, PLGRKT, ZC2HC1C, FAH, PYROXD2, AL353708.3, SATB2, RNU6-426P, LINC01231, RHOA, LRRC8E, ZNF484, ENSG00000273341, WRAP73, MROH6, CHCT1, ECT2, PLEKHB1, GHITM, FAM117A, CYP4F11, NUP37,
ENSG00000250256, GPR160, SLC48A1, FAM221A, ENSG00000268643, AL118558.3, RBMS2, FIGNL1, NEDD4L, CTXN2, IQGAP3, CCDC39-AS1, NDUFA7, AC090115.1, ENSG00000270607, SFXN4, HLMR1, EAF1, ENSG00000266824, AL135902.2, KIF1B, ZNF7, WASL, PRKCD, AL645941.1,
RPS27A, TIMP2, HLA-DPA1, SLC2A4RG, POLR1F, AC034102.6, PRAF2, MIR17HG, SNAP29, PPIE, ENSG00000255872, PCDHGA9, PRSS56, SIKE1, UBAC2, AFDN, IQGAP2, ZSCAN20, AC015911.2, PLA2G4E-AS1, KCTD18, MTG2, FAHD2A, PPWD1, HEXA,
ENSG00000281039, ABCA7, ELAPOR1, B4GALNT1, SNORD127, IFT81, TMEM238, PITHD1, SOS1, TMED1, GART, GPALPP1, HDHD5, MGAT5B, snoZ196, SLC6A8, ENSG00000266929, LINC00466, LOC107985020, ATXN3, AC112236.2, FHIT, TBC1D2B, NCK1, LOC101930028,
SYNM, ENSA, ANKS3, ENSG00000280414, C1orf53, ENSG00000232022, SMIM1, RNU6ATAC, FKBPL, ENKUR, RICTOR, DPP8, GTSE1, GRAMD1A, FGF19, ENSG00000223813, TACC1, GPR52, PGR, ENSG00000257327, PDXDC2P, VBP1, ZFP1, ENSG00000229473, MACO1,
ZNF665, GOLGA8M, DNAH8, NAPRT, EXOC6B, CCDST, DSP-AS1, ENSG00000244627, GCC2, KMO, ARPC4, YME1L1, ZNF146, AP001107.3, RAP1GAP2, RNF144B, ENSG00000182257, AC068790.6, TRIM56, INTS6L, DNAJC12, TTC39C-AS1, HEATR3, FOXJ2, MT-ND4L,
ACACB, KAT2B, SARS2, NDUFB8, FUNDC2, DCAF15, ENSG00000281741, ZC4H2, ADGRL3, SMG9, EMC1-AS1, ENSG00000273155, FMNL1, MT2A, AC092171.4, INTS5, H2AC21, CLGN, MTMR2, NTSR1, CEP57, MIR933, EIF6, PPHLN1, TSNAXIP1,
ENSG00000261265, ANKRD24, TMED5, GPR158, MTRR, NXT1, LAMP2, RNU6-681P, INTS1, ATG16L1, UBE3D, TSNARE1, UBR1, HAUS5-DT, LINC01944, ENSG00000228044, AGRN, PRADC1, IMPG1, LOC124906892, IGF2R, MIR3659HG, ARHGAP11A, RHBDD2, APEX2,
GK5, GTF2IRD2B, MTCL1, ENSG00000223741, PTRHD1, BDH1, GPR176, RUFY4, GABRB3, ZNF12, SLC16A6, NRP2, ENSG00000264920, CARF, EXOC5, ALOXE3, CSTF2, ZNF143-AS1, ENHO, MNX1, HSD3B1, FLT3, COQ4, TMEM184C, AC009163.7,
AC092675.1, EBF2, SRC, ATP6V0A1, ARHGAP31, DPYSL2, ENSG00000257808, CRTC3-AS1, ATG10, POLR2J2, ADAM2, GAS2L1, DHX30, RPL35, ATP6V1C2, SOX13, JADE1, C20orf144, GNRH1, GGNBP2, POFUT4, ARAF, AC011498.1, VAC14, BIN3,
SYNJ2BP, AC092944.1, RAB11FIP5, CMC4, AL133410.1, FAM9B, LINC02268, TMEM14A, ENSG00000259562, PRP4K, PRELID3A, H2BC16P, MFGE8, DUSP12, HERC4, POGLUT1, ZNF587, DENND4A, PBXIP1, ARMC8, TMEM191A, RPL35AP6, ZNF628, TRIB3, ENSG00000220412,
ENSG00000248515, EEF1B2, EVA1C, CD81, TCF4, ZNF56P, SMARCA4, ENSG00000231840, ZNF213, MGC12916, ENSG00000251279, WSCD2, SLC30A1, ZFP36L1, LINC02356, BNIP2, LPCAT4, ARMH4, UNC13A, SKOR1-AS1, CRYZL1, ZNF211, FRG1-DT, COL23A1, MED27,
AL512288.1, ZNF844, CNBP, ENSG00000279886, ENSG00000235010, LYPD6, CCDC126, APTX, MTA1-DT, ING2-DT, ENSG00000247699, C17orf67, RPS27AP4, RASIP1, ACVR2B-AS1, NHS, CORO2A, SERINC3, ENSG00000280222, LINC02798, C4orf46, GREB1L, AMFR, GRHL2, NHSL2,
MIPEPP3, PAFAH1B1, RPS10, RRAS2, HMGB3, ESCO1, ENSG00000258325, THRB, PDE7B-AS1, ENSG00000224358, H3P33, ENSG00000279423, ENSG00000236021, ILDR2, ZDHHC23, AKAP9, PHYHIP, CFDP1, LINC01159, PITPNA, SRGAP3, PHKG1, UXT, SBNO1, ZNF736,
ELAVL3, RNU6-800P, KANSL3, ENSG00000178882, ENSG00000245750, LINC00989, ENSG00000278876, MAPK8IP2, HM13-AS1, SAP18P1, CDC25C, ENSG00000213478, NFIC, AC016822.1, AL353803.4, IBA57, VEZF1, AL157813.1, UHMK1, LAMA1, THOC2, PTPN6, TMEM182, PRDM16-DT, FBXO3,
FAM27B, ADD2, GAPVD1, RPL7AP47, ENSG00000258130, UQCR10, ENSG00000228903, DNAJC27-AS1, STAU2-AS1, RN7SL473P, AL021878.2, CFAP418, SAFB2, ENSG00000256237, RPL17P36, MARCHF2, CHD9NB, EHD3, ENSG00000260742, DDB2, TIAM1, FGF13, ATMIN, RRP36, ENSG00000237436,
FOXD3-AS1, TOPBP1, SLC2A5, FASTKD3, TTC32, LYAR, KPNA6, ENSG00000233203, SZT2, LOC730668, SLC19A1, SP7, SERTAD3-AS1, MAP2K1, NPHP4, MIR22HG, CACNA1A, NEO1, STAC, KHDRBS1, INTS13, GAS2, EPCIP-AS1, ENSG00000158169, NUDT2,
CECR2, GTF2F2, LOC105376060, MYO1F, ENSG00000179101, FKTN-AS1, C9orf78, NPM3, PLEKHA6, AP003068.1, AL031772.1, RASGEF1B, RNASEK-C17orf49, PJA2, FAM185A, ENSG00000270861, AC015726.2, MPHOSPH9, EVI5, CLASRP, ENSG00000204121, AFMID, CKB, FAM78A, INF2,
KAT6A, FUT3, AC112220.2, ZNF337, SLC35F2, FAM229B, SHE, ZNF776, RAD52, SUGT1-DT, MRI1, ING2, AC005486.1, SNORD2, DLD, CLDN16, ENSG00000259641, UQCRC2, NEURL1, SLAIN2, ITSN1, ENSG00000276057, SPR, LTN1, LINC01535,
DAB2, GCA, HMGCL, AP006287.2, STMN1, ENSG00000248727, MRPS26, FAAP100, CD274, RFFL, ZNF430, CYLD-AS1, ZNF582, RN7SL774P, POLK, DOLK, GUSB, CIITA, PRMT5-DT, ENSG00000280987, PTBP2, TMA7, GTF2F1, FGD1, RNVU1-28,
PPP1R12A, SRBD1, AKAP8, ENSG00000260565, OSBPL6, AREL1, MEX3B, GPN1, GDNF, AC002456.1, RNF145, OR2B11, ARHGEF4, ZNF283, CDK11A, LINC01144, ATRN, TPT1, CDK5RAP3, RAB6C, LSM8, ODAD2, ZNF518A, YAP1-DT, FAM88E,
ENSG00000272476, ZNF165, ENSG00000262678, NEDD1, SPART, RNU6-431P, SUGT1, PHC3, STAM2, TIMM29, DBF4, NGLY1, ZFP30, GANC, AL445647.1, ENSG00000247317, SRGAP1, DGCR8, LLGL2, SUSD4, ZNF81, STK39, RAD23B, MYORG, LRRC49,
DESI1, RBFA, WDR20, NUBP1, GLCCI1, ENSG00000223734, RB1-DT, AL133551.1, ENSG00000258304, LOC124902081, ACSS2, RNU6-669P, METTL2A, RILPL1, CHMP2B, UQCC6, PMS2P3, ATAD5, OSTF1, PLCD4, RPL17P6, CABP1-DT, MRPL54, STEEP1, CCPG1,
ZNF418, MIDEAS-AS1, TM4SF4, ENSG00000279329, CYP51A1, GXYLT1, TAF3, NTRK2, H2AC13, H3C10, SYN2, ENSG00000272556, SLC38A2, WDFY3, TMC5, ENSG00000259434, CISD2, EPOR, SIX4, DGCR2, INVS, GNS, SYF2, MATN3, CHEK1,
AC105046.1, UBASH3B, DYNLT1, TMEM47, LUC7L2, PCDHGA1, TPCN1, RHPN1-AS1, HNRNPM, UTP11, NUP58, DOT1L, GLRX, PAX2, PROK1, RFX3, AL161729.1, ZNF322, POLE2, SMC4, PACC1, ACOXL, CFAP410, SLC10A7, SPDL1,
GALNT10, EIF4A2, ATG9A, BET1, THUMPD1, TMEM255B, TUFT1, NR2F1-AS1, VPS72, Z98752.4, TRIM2, STK17A, LCMT1-AS1, BTF3L4, FKBP14, ENSG00000215110, AL353732.1, AL158211.3, NUDC, SHISA4, EXO1, RGS3, PRDM6, LPCAT1, TGDS,
MIF4GD-DT, RDM1P5, AP001496.1, FAR2, TOMM22, AC104564.4, SP1, NOP58, RNU7-134P, S1PR3, UFM1, ACSF3, MRTO4, JAZF1, CDK6, FYTTD1, RASSF2, ENSG00000229325, BLOC1S1, PEG10, MEPCE, CXCL12, BBS2, PRICKLE1, ENSG00000276784,
TRIM66, ADGRG6, ORC3, ENSG00000279306, ENSG00000223815, MIR4757, CCNYL1, ADA, SMNDC1, AC116351.2, KIF3A, TMEM177, ERG, FOXI3, WDR6, MRFAP1, SYT13, AC106820.4, ESRRB, MALT1, NUP210L, CAPZA1, TRNAU1AP, TRBV6-8, ARHGAP18,
REEP1, ENSG00000227589, TM7SF3, ACTN4, ENSG00000223559, RPS20P33, NME5, DDX49, PTPRM, H1-0, SRD5A3-AS1, NR2F2, NFRKB, CCNP, CTSL, EID2, RGP1, RNU5F-1, DIABLO, SLC15A4, AUTS2, PIGO-AS1, ENSG00000264845, SPATS2, SPAG1,
ADPGK-AS1, VPS16, SP3, LSM5, LOC100420531, MYG1, MXD3, HENMT1, AC124254.2, CLDN7, NR1H2, EIF4A1, OTULIN-DT, SDCCAG8, WAPL, ENSG00000258048, ENSG00000273961, FAM167A, ZBTB35, UBXN2A, GLYCTK, XAB2, RNF32-DT, RNF126, IRF2-DT,
SMIM14, EXOSC3, LINC01278, ENSG00000274430, MGST1, AL449266.1, TBXT, RPSAP47, MIR4787, OR4K1, NRAD1, ENSG00000254730, B4GALT6, FAT1, ATP8B4, TANC1, JMJD6, TTC38, ZNF480, MED21, ZNF226, MYLK, AL590787.1, ARPC1B, BMP2K-DT,
ENSG00000259642, ENGASE, DNMT1, ABCB9, MAPK1, KLHL28, ENSG00000283515, AC015849.2, SART1, R3HDM2, CAPZA2, MARK1, MTUS1-DT, KNSTRN, ENSG00000272969, SNORA26, NDUFA2, ENSG00000233047, ASPHD1, GLE1, CTSA, RHOBTB2, NCBP2, HRK, MZT2B,
MRPS15, OSTM1, CAT, PCSK5, CORO7, MATR3, ZNF41, ENSG00000279446, MIR3621, ARRDC1-AS1, ENSG00000229273, STK11, RNU2-19P, NAA25, PNPLA8, PNPLA4, LINC03011, ENSG00000226580, H3P3, CSE1L, NIPSNAP2, CPEB2-DT, METTL14, PSMG3, EXOSC5,
PLSCR4, NBPF9, LSM11, CHRM3, SNORA50C, ENSG00000112541, RAB5IF, CSRNP1, INO80, AL139246.4, DDIAS, SLC25A5-AS1, PSD, ENSG00000277460, ARID1A, LMNB2, NUCKS1, SSTR2, PPP1R21, TIMM10B, OLFM2, ENSG00000227110, VHL, RERG, AP001330.4,
AC010761.6, ACSL1, PSRC1, KIAA1328, TCEAL8, SHISA3, HNRNPC, ENSG00000258785, TBK1, RPS15, RNA5SP160, TMEM41B, ABCD1, THBS3-AS1, TJP1, ENSG00000264300, GPSM2, ZNF415, ZNF488, NBEAP4, PARP2, AP001178.3, BRD10, NFAT5, BOLA3-DT,
BCDIN3D, TMEM38B, MIR4716, GNRHR2, MTRF1L, VPS37C, EEF1E1, RNU1-96P, C1orf216, ENSG00000282988, DDIT4, NTHL1, SRGAP2, WNK1, CLP1, ZNF155, TSC22D2, TCFL5, AL109838.1, IRF1, VWA3A, ENSG00000261575, ENSG00000254367, LINC02226, DBP,
HNRNPH2, NSDHL, DIAPH2, ENSG00000242337, SSTR5-AS1, KRI1, LHX4, LINC02984, ENSG00000224093, AC090679.2, ENSG00000215006, CEP72, ATP6V1E1, P2RX2, NRBP1, LINC02002, SLC16A7, CHRNA3, GTPBP1, PIH1D2, UFSP1, CTNND1, PSMA4, PHPT1, KBTBD3,
MINK1, THG1L, CCDC102A, GOLPH3, RRAGA, TRIM3, ZFAND2B, ZNF687-AS1, CHAF1A, ENSG00000255568, SHTN1, EIF3B, NICN1, NSUN5P1, LRCH3, PPM1G, ENSG00000271938, SCN8A, NRG4, GTF2E1, LOC100533997, CCDC183-AS1, JMJD4, GORAB-AS1, DHX35,
SAV1, GNMT, SPCS1, SULT4A1, ENSG00000254973, RGS9BP, UPF2, COG3, ENSG00000258881, RUMY2, RAB40C, LINC00869, ADSS2, MLLT6, ZNHIT6, ENSG00000255583, ZNF45, CARD8-AS1, PCDHGB5, PAM, ENSG00000233547, JRKL, ECI2-DT, ENSG00000159239, PRODHLP,
YARS1, SLC25A36, ENSG00000250770, ENSG00000250725, DENND2B, ZBTB7C, ENSG00000229944, AC133794.1, TUBB, CPAP, ZNF746, RAP2A, MAPK9-DT, NDUFC2, COPS8, MAN2B1, PON2, TMEM72-AS1, CDON, AC008622.2, CRIM1, SORBS1, ZBTB10, ZFP28-DT, AL645608.1,
KANK2, SPA17, ENSG00000253865, DDA1, CETN3-AS1, MUS81, ZNF407-AS1, HNRNPDL, BORA, LCMT2, EPS15L1, LRP6, OGT, HLF, LOC105378798, TAF11, KIF9, ENSG00000267268, HNRNPH1, EPS15, PCAT19, ENSG00000264458, DLG3-AS1, MCIDAS, LINC02276,
SCAANT1, ZNF485, CLOCK, PLLP, SLC27A6, ZRANB3, AL135905.1, SYT6, PCDH17, RAB3A, DCXR-DT, OTUB1, DLX2, KCNB1, MRPS28, PCNX4, CLDND1-AS1, ENSG00000246323, ENSG00000225938, BEX4, B4GALT2, UTP14A, ENSG00000230084, TRIM37, RTEL1-TNFRSF6B,
USP16, YEATS2, DOP1B, SUPT3H, PTRH2, ITGAE, LINC00957, RN7SL228P, ENSG00000233730, MED28-DT, ZNF460, CLHC1, BRD2, MIR3199-1, RCOR2, ENSG00000274086, UBE2F, ZNF219, ABALON, PGM2L1, AC100778.3, FOXA2, ENSG00000246250, AC012313.9, THAP9,
HSH2D, AC007881.3, TESMIN, MRPL19, TIGD3, B3GNT2, TRAPPC8, ZNF16, TAF1A, MIRLET7IHG, LOC729732, ENSG00000279086, MAN1A1, OR2I1, MEMO1P4, ESRP1, ATF7IP, RNY4, KIF23-AS1, SFPQ, KDSR-DT, TRA2A, KRT8P19, PSMD2, SLC38A12,
SULT1C2, TSPAN2, CEBPA, SDHAF3, SCFD1, TMEM147, MLST8, ADRA2B, MTPAP, SCAMP3, ADGRF4, LMAN2L, HLA-C, ABRAXAS2, NLE1, SNORA60, DYNLL2-DT, NAPB, ENSG00000264538, PARL, IQCH-AS1, ENSG00000248278, ZXDC, AC073842.2, ATN1,
SCYL2, NOG, MPP3, CCDC9, WDR7, PANK1, CELF1, AKAP17A, GALNT1, AC084082.1, GEMIN8, ENSG00000282836, MAFA, UBE2E2, MTX2, BCKDK, CREBBP, AHRR, BTN3A1, PRR3, PDE6D, TAF5, NCBP1, IGHV1-67, NEDD4,
KLF13, GTPBP2, TICAM1, CDKN2B-AS1, AC108693.2, DYNC2LI1, FBXO36, DYM, SETX, ENSG00000230310, GALNT11, ENSG00000225864, BPTF, ENSG00000260910, UBXN10-AS1, ENSG00000204685, COX6B1, ZNF841, CLEC3A, DHFR, DYSF, LOC124903670, RPP38-DT, CHPF2, CCAR1,
NREP, NUP42, POLR3A, CPSF6, RNASEK, MARK2, OSBPL8, ALDOA, DUSP10, CRB3, CREB3L4, H2AC12, MED15P6, PSME2, LOC124900372, EIF2A, C16orf95, ENSG00000258653, KSR1, ENSG00000271741, VTRNA1-3, GALT, DEGS1, TIPRL, TRHDE,
GPR37, PSENEN, SLC7A7, ZFHX2, AP005901.2, CCDC163, MRGBP, IFT25, RRAGC-DT, LOC124901582, BET1L, GPR146, RNF6, PLPP6, BCAR1, GLI1, MAP3K15, TSSC4, GFPT1, FCHSD1, NRIP1, TXNRD3, AC125603.3, LPIN3, MLEC,
ZDHHC13, NPDC1, TMCC3, ETV3, SBDS, TPM3P9, RIPK4, IRS1, FLYWCH2, ENSG00000231909, FSD1L, UQCR11, ZBTB9, TRIM25, DROSHA, APOM, AC092376.1, PERP, ENSG00000253512, SNCB, RABL2B, ENSG00000248785, ENSG00000230641, PRPF40B, GTF3C4,
RXFP1, ENSG00000251604, ENSG00000273179, SYNE3-AS1, NRGN, LOC100419318, UBTFL10, TMEM106C, CAPN12, HES2, CCT6B, PRDX1, SRP72, KIF1A, PLD5, HCRTR1, RABL6, NECTIN3, TGFBR2, AC005342.1, ENSG00000271576, ENSG00000213148, AL137060.3, PNRC2, BMP6,
LPCAT2, U2AF1, DTL, LINC01559, CBFB, SUCLG2, CLCN5, RABEP2, REST, AC073046.1, FAM32A, ENSG00000263620, ENSG00000224080, VCPKMT, ENSG00000279901, ZMYM3, GPC6, RN7SL369P, RNU2-4P, CHD1, FMC1, PCGF6, MAPK3, MIR6759, KICS2,
ZNF585A, SYT9, ENSG00000004866, SMAD3-AS1, ZNF524, LOC105274304, KLF3, WNT7A, AC013726.1, PHKG2, ZACN, CCDC159, PRUNE2, ENSG00000280426, ENSG00000227203, RGS5, AL136115.1, SETMAR, ATAD3A, ALG1L9P, ENSG00000140650, LOC101927572, MOSPD2, SLC6A11, SENP1,
KCTD5, RNPEPL1, NECAB3, TAF11L14, DYRK4, KRT18P34, ENSG00000255234, MIX23, USP54, PPP2R3A, TEX261, RPS6KA5, INO80E, USP51, CDPF1, BCDIN3D-AS1, CYFIP2, SACK1F, IKZF3, SLC45A4, ENSG00000259059, GRB2, MIDEAS, ARHGAP11B-DT, MIR375,
DDOST, GGT7, DCC, UNK, PAAF1, MAF1, ENSG00000228917, ZNF428, MIR7849, CCDC97, CRAT, SIGIRR, FIG4, XPR1, PLEKHG1, CMTM6, KIAA0319, GYG1, PLCB3, ENSG00000280649, ZNF542P, PTGS2, LATS1, ZNF618, MUL1,
MRPS17, HIST2H2AA4, ST8SIA4, BCL2L2-PABPN1, STON2, AC244250.1, MUC13, BKGD, NUDT18, AP001437.1, PROSER1, NUF2, BTAF1, SEMA3F, AKAP1, GGA3, PICK1, ANXA10, LSM1, ZNF175, ENSG00000238150, ENSG00000169093, TEX2, ABCC5, CYTH3,
CCDC142, ENSG00000262001, ZCCHC3, ENSG00000280255, EIF3F, KCTD13, ACADVL, ARHGEF40, EED, TRPC1, MIR210, SNORA24, CDK4, FZD7, PEMT, PTPRK, MT-TM, DHRS7, PDCD10, ENSG00000246889, CSNK1G1, BZW1-AS1, ENSG00000245059, WSB1, VAMP2,
DUSP11, NFKBIL1, KCNH8, CTDSPL2, SNORA64, LINC00839, RNF5, SLC1A3, ZNF446, ENSG00000261431, NUDT22, AL360268.1, WBP4, ENSG00000233885, ZNF573, AGBL5, ANKRD10, IFTAP, FZD4-DT, CXorf38, CACHD1, PHF20, KIDINS220, ZNF317, XPC,
LARP4B-DT, ENSG00000230593, PPT2, ZNF516-AS1, UBC, HCFC1R1, AKT1S1, PDE4C, CCNY, EI24, ENSG00000260173, H2AC14, ENSG00000228506, KATNBL1, HR, NUMA1-AS1, SLC2A6, MAP6D1, ENSG00000159216, COX15, MAK16, EXT1, DMTF1-AS1, ENTPD2, GLUD1,
GALE, TMEM59L, KPNA3, RNF8, ERG28, RAB4B, BECN1, HPCAL1, SLC60A2-DT, ARL1, AL445490.1, NAA50, MROCKI, SLC2A13, AC005614.1, EFHD1, TAF9B, HIST2H2AA3, EDEM3, NCAM1, TSHZ1, KDELR2, WDR44, ENSG00000224063, AC067751.1,
ZNF764, CDK18, WIPI1, NR2C2, ALG9, ENSG00000251682, SHF, DICER1, AC090983.1, ENSG00000261071, CBX5, RILP, SLC12A7, ENSG00000229585, GOLM2, SLX4, AL513211.1, ENSG00000227175, OAZ3, ANKRD20A5P, PXN-AS1, MRPL18, KIFC2, MOAP1, TPM3,
ICAM5, KIF2A, NOL11, TRAF3IP2, ENSG00000259215, KCNS3, UTY, SCARB1, PTCHD1, UGT2B15, GRK5, ZW10, AC034102.3, ENSG00000257379, NFIL3, OSBPL10, CRISPLD1, AC092920.1, VIRMA, ENSG00000279641, CHCHD5, SLC43A1, GPR19, DIP2C, MIR9-1HG,
NOL12, ARB2A, HEXD, MSL3P1, AC004257.1, ENSG00000254418, RANGAP1, APOO, MCM8, LINC00578, RGS12, CLMN, EHD1, ENSG00000274114, ENSG00000224602, RPL10AP6, DNAJC24, MGRN1, STAT3, WDR53, ACAT1, ENSG00000256028, RPS7, ENSG00000255188, SGTB,
MBD5, ACY1, ENSG00000234832, FAM120A, FIBCD1, SNORA24B, TUSC3, LINC01664, CDK14, AKR1C3, ZFYVE21, MINCR, GLRX2, NUDT9, TMEM147-AS1, PWWP3A, DAPK1, ENSG00000228782, NTAQ1, AC022613.2, PIGK, LOC105372321, SCARNA13, SVIL-AS1, TNRC18,
ZNF124, ENSG00000188365, TALDO1, DGKZ, LANCL1, ENSG00000280163, MIR4734, TSNAX, VPS13B, LONP1, HECW2-AS1, TTC39C, ENSG00000225975, HPS4, SEMA3C, KTN1-AS1, ATP6V1E2, ENSG00000198277, PER2, DHRS4L1, SYNE1, CHERP, PGAP6, INPP5F, ENSG00000149557,
C3, NUDT1, MVP, BLOC1S5, KLHDC9, NSL1, DGAT1, ADNP-AS1, DEPP1, SNTG2-AS1, RNA5SP222, MIR6892, SEM1, RN7SL41P, LINC02609, HIPK2, HFE, CSNK1G2, CABLES1, URGCP-MRPS24, IFNGR1, SP5, LOC101928053, SERPINB8, SGF29,
ARFGAP3, PSAP, PRRT3-AS1, AC126773.6, LOC105373888, RBFOX2, ZNF674, UBXN7, CASZ1, CHKB-DT, TMED2, AC005779.2, GUSBP11, PLEKHM2, LOC124905258, RDH11, LIF, DOCK6, ADGRE5, TRMO, CALR3, NKAIN2, FLAD1, FAM193B, DEXI,
CIART, ZNF701, ZMIZ1, BEND3, TWF2, CEP164, UBQLN1-AS1, RNA5SP351, ATOSB, ENSG00000197099, THNSL2, AP001160.2, TSPO, SLC25A28, FAM20C, HLA-H, MKKS, SNORA61, TERC, ZSCAN9, CASP9, RSPH1, CEMP1, TPCN2, RAB36,
IGFBP7-AS1, RASGRP3, AC012615.5, KRIT1, TAF6L, MTNAP1, INTS4P1, ELP2, CACTIN-AS1, AL596094.1, CSNK1A1, KDM8, KATNIP, MBOAT7, NME9, LOC101929488, GINS2, S1PR2, NUDT6, AC005324.5, COMMD5, CPLANE1, CCND3, ZSCAN29, RFC2,
AC012150.1, CDIPTOSP, AC108868.2, C10orf88, CSPG5, ENSG00000126861, ZC3H7A, MESP1, POGZ, NEK1, RAB6B, NLRP7, RING1, ALDH1A3, BRI3BP, ENAM, PACSIN3, FNTA, AC135178.4, SLIRP, COL4A6, TES, ENSG00000227959, FOXD2-AS1, CEP97,
MIR6841, FBXO25, OFD1, CCN1, WDR73, AEN, WDR17, SLC9B2, PLA2G6, PLP2, BLMH, BRCA2, ANLN, MARVELD2, RELA, LOC100420320, ENSG00000224808, SPATA7, LINC01623, ENSG00000226767, ZNF417, ZNF236-DT, JARID2, MPRIP, NPC1,
DCDC1, LINC01336, ENSG00000272710, AP1G1, MIR4521, BCKDHB, TMEM109, CCNYL2, TIGD1, PPAN, PARD6B, IL17RB, RPL28, CADM4, XRRA1, PIMREG, G3BP2, SERPINB1, IDI1, ENSG00000275634, RBMS3-AS3, HACL2, ENSG00000267751, ADAMTS9, ENSG00000226396
